GO term: RNA NAD+-cap (NAD+-forming) hydrolase activity
Species: Candida parapsilosis CDC317
Database: Gene Ontology annotations
Description: Catalysis of the reaction: a 5'-end NAD+-phospho-ribonucleoside in mRNA + H2O = a 5'-end phospho-ribonucleoside in mRNA + H+ + NAD+.
Identifier: GO:0110152
Synonyms: RNA NAD-cap (NAD-forming) hydrolase activity
Parent terms: is a hydrolase activity, acting on acid anhydrides, in phosphorus-containing anhydrides; is a catalytic activity, acting on RNA
Aspect: molecular function
Evidence codes: IEA electronic annotation

Genes annotated directly (1):
- CPAR2_206930 (decapping nuclease): enables, IEA
